actin filament bundle
Schizosaccharomyces pombe, Gene Ontology annotations

An assembly of actin filaments that are on the same axis but may be oriented with the same or opposite polarities and may be packed with different levels of tightness.

Identifier: GO:0032432
Parent terms: is a cellular anatomical structure; part of actin cytoskeleton
Child terms with annotated genes: parallel actin filament bundle (3)
Aspect: cellular component
Evidence codes: IBA biological aspect of ancestor; IDA direct assay

Genes annotated directly (2):
- ain1 (alpha-actinin): is active in, IDA PMID:27075176; IBA
- fim1 (fimbrin): is active in, IBA

Shown not to apply (1):
- arc3 (ARP2/3 actin-organizing complex subunit Arc21): is active in, IDA PMID:21449051

Further genes annotated to more specific terms (3):
- cdc8 (tropomyosin)
- myo51 (myosin type V)
- rng8 (protein Rng8)
